# CAUUCUC

Organism: Rattus norvegicus
Source: miEAA, miRBase Seed family mature

microRNAs (1):
- rno-miR-6319
